# RNA polymerase II CTD heptapeptide repeat phosphatase activity

Organism: Gallus gallus
Source: Gene Ontology annotations
Aspect: molecular function
Evidence codes: IBA biological aspect of ancestor; IEA electronic annotation

Catalysis of the reaction: RNA polymerase II large subunit CTD heptapeptide repeat--phospho-L-serine/threonine (consensus YSPTSPS) + H2O = RNA polymerase II large subunit + phosphate.

Genes annotated directly (2):
- CTDSPL2 (CTD small phosphatase like 2): enables, IEA
- SSU72 (SSU72 homolog, RNA polymerase II CTD phosphatase): enables, IBA; IEA

Genes annotated directly: enables, IEA; IBA (4):
- CTDSP1 (CTD small phosphatase 1)
- CTDP1 (CTD phosphatase subunit 1)
- CTDSPL (CTD small phosphatase like)
- RPAP2 (RNA polymerase II associated protein 2)

Further genes annotated to more specific terms (3):
PPP1CA PPP2CA PPP2CB

Identifier: GO:0008420
Synonyms: CTD phosphatase activity; RNA polymerase II carboxy-terminal domain phosphatase activity
Parent terms: is a protein serine/threonine phosphatase activity; is a RNA polymerase II CTD heptapeptide repeat modifying activity
Child terms with annotated genes: RNA polymerase II CTD heptapeptide repeat S2 phosphatase activity (2); RNA polymerase II CTD heptapeptide repeat S5 phosphatase activity (3); RNA polymerase II CTD heptapeptide repeat S7 phosphatase activity (2)
